Gene list: scoliosis
Species: Mus musculus (genes given as human orthologs)
Database: Harmonizome dataset MPO Gene-Phenotype Associations
Description: An appreciable lateral deviation in the normally straight vertical line of the spine. (Dorland, 27th ed) (Experimental Factor Ontology, EFO_0004273)
Link: http://www.informatics.jax.org/searches/Phat.cgi?id=MP:0000161
Set type: phenotype
Association: gene-phenotype associations from phenotyping studies of knockout mice
Measurement: association by various assays depending on phenotype

Genes (34):
- ACTA1 (actin alpha 1, skeletal muscle)
- COL1A2 (collagen type I alpha 2 chain)
- CPAP (centrosome assembly and centriole elongation protein)
- CREB3L1 (cAMP responsive element binding protein 3 like 1)
- CREBBP (CREB binding lysine acetyltransferase)
- DVL2 (dishevelled segment polarity protein 2)
- EGR3 (early growth response 3)
- EHD1 (EH domain containing 1)
- ENPP1 (ectonucleotide pyrophosphatase/phosphodiesterase 1)
- FGFR3 (fibroblast growth factor receptor 3)
- FKBP8 (FKBP prolyl isomerase 8)
- FLNB (filamin B)
- GATM (glycine amidinotransferase)
- KAT14 (lysine acetyltransferase 14)
- KDM4B (lysine demethylase 4B)
- LAMA2 (laminin subunit alpha 2)
- LASP1 (LIM and SH3 protein 1)
- LBR (lamin B receptor)
- LMNB1 (lamin B1)
- MAP3K4 (mitogen-activated protein kinase kinase kinase 4)
- MYSM1 (Myb like, SWIRM and MPN domains 1)
- NFIX (nuclear factor I X)
- PAX1 (paired box 1)
- PHOSPHO1 (phosphoethanolamine/phosphocholine phosphatase 1)
- SIK3 (SIK family kinase 3)
- SLC39A14 (solute carrier family 39 member 14)
- SPG7 (SPG7 matrix AAA peptidase subunit, paraplegin)
- TFAP2A (transcription factor AP-2 alpha)
- TRAFD1 (TRAF-type zinc finger domain containing 1)
- TRPS1 (transcriptional repressor GATA binding 1)
- UNCX (UNC homeobox)
- VEGFA (vascular endothelial growth factor A)
- ZIC3 (Zic family zinc finger 3)
- ZMPSTE24 (zinc metallopeptidase STE24)
